L-amino-acid oxidase activity
Dictyostelium discoideum, Gene Ontology annotations

Catalysis of the reaction: an L-alpha-amino acid + H2O + O2 = a 2-oxocarboxylate + H2O2 + NH4+.

Identifier: GO:0001716
Parent terms: is a primary methylamine oxidase activity
Aspect: molecular function
Evidence codes: IBA biological aspect of ancestor; IEA electronic annotation

Genes annotated directly (4):
- DDB_G0271476 (hypothetical protein): enables, IBA
- DDB_G0291301 (amine oxidase): enables, IEA; IBA
- DDB_G0271472 (hypothetical protein): enables, IBA
- DDB_G0293662 (hypothetical protein): enables, IBA
